Fuchs' endothelial dystrophy
Homo sapiens, DISEASES (Jensen lab), knowledge channel; confidence from 1 to 5

A corneal dystrophy characterized by accumulation of focal outgrowths (guttae) and thickening of Descemet's membrane, leading to corneal edema and loss of vision.

Identifier: DOID:11555
Synonyms: FCED; Fuch's endothelial dystrophy; Fuch endothelial dystrophy; Fuchs atrophy; Fuchs corneal dystrophy; Fuchs dystrophy
Parent terms: is a corneal endothelial dystrophy

Genes annotated directly: confidence 5, MedlinePlus (8):
- ATP1B1 (ATPase Na+/K+ transporting subunit beta 1)
- LAMC1 (laminin subunit gamma 1)
- COL8A2 (collagen type VIII alpha 2 chain)
- TCF4 (transcription factor 4)
- ZEB1 (zinc finger E-box binding homeobox 1)
- AGBL1 (AGBL carboxypeptidase 1)
- KANK4 (KN motif and ankyrin repeat domains 4)
- SLC4A11 (solute carrier family 4 member 11)
